# negative regulation of cell migration involved in sprouting angiogenesis

Organism: Bos taurus
Source: Gene Ontology annotations
Aspect: biological process
Evidence codes: IEA electronic annotation; ISS sequence or structural similarity

Any process that decreases the frequency, rate or extent of cell migration involved in sprouting angiogenesis. Cell migration involved in sprouting angiogenesis is the orderly movement of endothelial cells into the extracellular matrix in order to form new blood vessels contributing to the process of sprouting angiogenesis.

Genes annotated directly (1):
- ITGB1BP1 (integrin subunit beta 1 binding protein 1): involved in, ISS

Genes annotated directly: involved in, IEA (7):
- KLF4 (KLF transcription factor 4)
- TBXA2R (thromboxane A2 receptor)
- HDAC5 (histone deacetylase 5)
- SPRED1 (sprouty related EVH1 domain containing 1)
- NOTCH1 (notch receptor 1)
- MMRN2 (multimerin 2)
- THBS1 (thrombospondin 1)

Identifier: GO:0090051
Parent terms: is a negative regulation of blood vessel endothelial cell migration; is a regulation of cell migration involved in sprouting angiogenesis
Regulates: negatively regulates cell migration involved in sprouting angiogenesis
